Organism: Gallus gallus
Source: Gene Ontology annotations
Aspect: molecular function
Evidence codes: IEA electronic annotation

Genes annotated directly (1):
- PWP1 (PWP1 homolog, endonuclein): enables, IEA

GO term: histone H4K20me3 reader activity
A histone reader that recognizes a histone H4 trimethylated at lysine 20.
Identifier: GO:1990889
Parent terms: is a histone H4 reader activity
